# SLC7A2

Organism: Homo sapiens
Source: miEAA, miRTarBase mature

microRNAs (45):
hsa-miR-101-3p, hsa-miR-1206, hsa-miR-1238-5p, hsa-miR-124-5p, hsa-miR-144-3p, hsa-miR-188-5p, hsa-miR-192-5p, hsa-miR-205-5p, hsa-miR-24-3p, hsa-miR-27a-3p, hsa-miR-27b-3p, hsa-miR-29b-2-5p, hsa-miR-30c-2-3p, hsa-miR-3117-3p, hsa-miR-3120-3p, hsa-miR-3124-3p, hsa-miR-3659, hsa-miR-3680-3p, hsa-miR-410-3p, hsa-miR-423-5p, hsa-miR-4255, hsa-miR-4446-5p, hsa-miR-452-3p, hsa-miR-4658, hsa-miR-4666b,
hsa-miR-4755-5p, hsa-miR-4758-5p, hsa-miR-499a-3p, hsa-miR-5006-3p, hsa-miR-5007-3p, hsa-miR-5011-3p, hsa-miR-513a-5p, hsa-miR-545-5p, hsa-miR-574-5p, hsa-miR-582-5p, hsa-miR-598-3p, hsa-miR-615-3p, hsa-miR-651-5p, hsa-miR-6790-3p, hsa-miR-6790-5p, hsa-miR-6853-3p, hsa-miR-6866-3p, hsa-miR-7849-3p, hsa-miR-8081, hsa-miR-9-5p
